Organism: Mus musculus
Source: Gene Ontology annotations
Aspect: biological process
Evidence codes: IEA electronic annotation; IGI genetic interaction; IMP mutant phenotype

Genes annotated directly (7):
- Esr1 (estrogen receptor 1 (alpha)): acts upstream of or within, IMP PMID:18535112
- Fgfr2 (fibroblast growth factor receptor 2): acts upstream of or within, IMP PMID:17215304
- Frs2 (fibroblast growth factor receptor substrate 2): acts upstream of or within, IMP PMID:18184727
- Hoxb13 (homeobox B13): acts upstream of or within, IGI with Hoxd13 PMID:12620974 | involved in, IEA
- Hoxd13 (homeobox D13): acts upstream of or within, IGI with Hoxb13 PMID:12668621 | involved in, IEA
- Igf1 (insulin-like growth factor 1): acts upstream of or within, IMP PMID:10218945
- Sfrp1 (secreted frizzled-related protein 1): acts upstream of or within, IMP PMID:18371946

GO term: prostate epithelial cord arborization involved in prostate glandular acinus morphogenesis
The branching morphogenesis process in which the prostate epithelial cords branch freely to create the structure of the prostate acini.
Identifier: GO:0060527
Parent terms: is a branching involved in prostate gland morphogenesis; part of prostate glandular acinus morphogenesis
